Heart Block
Homo sapiens, Enrichr library DisGeNET

Set type: genes associated with a disease
Resource: https://www.disgenet.org

Genes (23):
- ACE (angiotensin I converting enzyme)
- CACNA1D (calcium voltage-gated channel subunit alpha1 D)
- CALR (calreticulin)
- DES (desmin)
- EGR2 (early growth response 2)
- EMD (emerin)
- GLDN (gliomedin)
- KCNJ5 (potassium inwardly rectifying channel subfamily J member 5)
- LMNA (lamin A/C)
- MPZ (myelin protein zero)
- MYBPC3 (myosin binding protein C3)
- MYOCD (myocardin)
- NKX2-5 (NK2 homeobox 5)
- NXF5 (nuclear RNA export factor 5)
- PRKAG2 (protein kinase AMP-activated non-catalytic subunit gamma 2)
- RO60 (Ro60, Y RNA binding protein)
- SCN10A (sodium voltage-gated channel alpha subunit 10)
- SCN5A (sodium voltage-gated channel alpha subunit 5)
- TGFB1 (transforming growth factor beta 1)
- TLR7 (toll like receptor 7)
- TNF (tumor necrosis factor)
- TRIM21 (tripartite motif containing 21)
- TRPM4 (transient receptor potential cation channel subfamily M member 4)
